Organism: Homo sapiens
Source: DSigDB
Evidence: PubChem bioassay activity

Targets (2):
- CYP2C9 (cytochrome P450 family 2 subfamily C member 9): Potency 0.3162 uM
- PPARG (peroxisome proliferator activated receptor gamma)

Compound: glimepiride
